# Myofibroblast, Undefined

Organism: Mus musculus
Source: CellMarker 2.0
Tissue: Undefined
Condition: normal

Marker genes (3):
- Acta2 (actin alpha 2, smooth muscle, aorta): experiment (PMID 32451392)
- Postn (periostin, osteoblast specific factor): experiment (PMID 34737275)
- ɑ-SMA: experiment (PMID 32451392)

Cell Ontology: CL:0000186
Papers: Activin-mediated alterations of the fibroblast transcriptome and matrisome control the biomechanical properties of skin wounds. Nature communications 2020 (PMID 32451392) | Chromatin-accessibility estimation from single-cell ATAC-seq data with scOpen. Nature communications 2021 (PMID 34737275)
